Organism: Homo sapiens
Source: Harmonizome dataset Pathway Commons Protein-Protein Interactions
Set type: interacting protein
Association: protein-protein associations from low-throughput or high-throughput protein-protein interaction data
Measurement: association by data aggregation

Genes (10):
- ASH2L (ASH2 like, histone lysine methyltransferase complex subunit)
- H3C15 (H3 clustered histone 15)
- PRPF40A (pre-mRNA processing factor 40A)
- WDR82 (WD repeat domain 82)
- WDR5 (WD repeat domain 5)
- H3C2 (H3 clustered histone 2)
- CDK9 (cyclin dependent kinase 9)
- POLR2A (RNA polymerase II subunit A)
- CXXC1 (CXXC finger protein 1)
- RBBP5 (RB binding protein 5, histone lysine methyltransferase complex subunit)

Gene list: SETD1B
SET domain containing 1B. SET1B is a component of a histone methyltransferase complex that produces trimethylated histone H3 at Lys4 (Lee et al., 2007 [PubMed 17355966]).[supplied by OMIM, Mar 2008] (NCBI Entrez Gene Database, 23067)
Link: http://www.ncbi.nlm.nih.gov/gene/23067
